Set: WP_NUCLEOTIDE_METABOLISM
Species: Homo sapiens
Database: MSigDB 2026.2.Hs, WikiPathways
Description: Nucleotide metabolism
Exact source: WP404

Members (19):
- ADSL (adenylosuccinate lyase)
- ADSS2 (adenylosuccinate synthase 2)
- DHFR (dihydrofolate reductase)
- HPRT1 (hypoxanthine phosphoribosyltransferase 1)
- IMPDH1 (inosine monophosphate dehydrogenase 1)
- MTHFD2 (methylenetetrahydrofolate dehydrogenase (NADP+ dependent) 2, methenyltetrahydrofolate cyclohydrolase)
- NME2 (NME/NM23 nucleoside diphosphate kinase 2)
- OAZ1 (ornithine decarboxylase antizyme 1)
- POLA1 (DNA polymerase alpha 1, catalytic subunit)
- POLB (DNA polymerase beta)
- POLD1 (DNA polymerase delta 1, catalytic subunit)
- POLG (DNA polymerase gamma, catalytic subunit)
- PRPS1 (phosphoribosyl pyrophosphate synthetase 1)
- PRPS2 (phosphoribosyl pyrophosphate synthetase 2)
- RRM1 (ribonucleotide reductase catalytic subunit M1)
- RRM2 (ribonucleotide reductase regulatory subunit M2)
- RRM2B (ribonucleotide reductase regulatory TP53 inducible subunit M2B)
- SAT1 (spermidine/spermine N1-acetyltransferase 1)
- SRM (spermidine synthase)
